Structure: nervous system (part 3 of 3)
Species: Caenorhabditis elegans
Database: Alliance of Genome Resources curated wild-type expression
Description: Complement of nervous tissue (neurones, nerves, receptors and support cells) serving to detect, relay and coordinate information about an animal's internal and external environments and to initiate and integrate its effector responses and activities.
Identifier: WBbt:0005735
Parent terms: is a Organ system
Child terms with annotated genes: neuron (3372); ganglion (2214); pharyngeal nervous system (349); somatic nervous system (1656); accessory cell (191)
Further genes annotated only to more specific terms: 2283

Genes expressed here, continued:
- scrm-3: (Nematoda Life Stage, in situ reporter) PMID:15338614
- sdha-1: (Nematoda Life Stage, in situ reporter) PMID:15338614
- sdhb-1: (Nematoda Life Stage, in situ reporter) PMID:15338614
- sdhd-1: (Nematoda Life Stage, in situ reporter) PMID:15338614
- seb-3: (Nematoda Life Stage, in situ reporter) PMID:30201834
- sec-5: (Nematoda Life Stage, in situ reporter) PMID:15338614
- sec-6: (Nematoda Life Stage, in situ reporter) PMID:22389680
- sel-15: (Nematoda Life Stage, in situ reporter) PMID:15338614
- sel-9: (Nematoda Life Stage, in situ reporter) PMID:15338614
- sem-4: (L2 larva Ce, in situ reporter) PMID:22901814
- ser-3: (Nematoda Life Stage, in situ reporter) PMID:15338614
- ser-5: (Nematoda Life Stage, in situ reporter) PMID:15338614
- ser-7: (Nematoda Life Stage, in situ reporter) PMID:15338614
- serp-1.1: (Nematoda Life Stage, in situ reporter) PMID:15338614
- set-1: (Nematoda Life Stage, in situ reporter) PMID:15338614
- set-6: (Nematoda Life Stage, in situ reporter) PMID:32103178
- sftb-2: (Nematoda Life Stage, in situ reporter) PMID:15338614
- shc-1: (Nematoda Life Stage, in situ reporter) PMID:15338614
- shl-1: (Nematoda Life Stage, in situ reporter) PMID:15338614
- siah-1: (Nematoda Life Stage, in situ reporter) PMID:15338614
- sin-3: (Nematoda Life Stage, in situ reporter) PMID:15338614
- sir-2.2: (Nematoda Life Stage, in situ reporter) PMID:15338614
- sknr-1: (Nematoda Life Stage, in situ reporter) PMID:15338614
- slc-17.2: (Nematoda Life Stage, in situ reporter) PMID:15338614
- slc-17.3: (Nematoda Life Stage, in situ reporter) PMID:15338614
- slc-25A37: (Nematoda Life Stage, in situ reporter) PMID:15338614
- slc-5A12: (Nematoda Life Stage, in situ reporter) PMID:15338614
- slo-2 (RCK N-terminal domain-containing protein): (Nematoda Life Stage, in situ reporter) PMID:15338614
- smg-2: (Nematoda Life Stage, in situ reporter) PMID:15338614
- smgl-1: (Nematoda Life Stage, in situ reporter) PMID:15338614
- smk-1: (Nematoda Life Stage, in situ reporter) PMID:15338614
- smo-1: (Nematoda Life Stage, in situ reporter) PMID:15338614
- sna-3: (Nematoda Life Stage, in situ reporter) PMID:15338614
- snap-1: (Nematoda Life Stage, in situ reporter) PMID:15338614
- snb-1: (Nematoda Life Stage, in situ reporter) PMID:15338614; (Nematoda Life Stage, in situ reporter) PMID:26291158
- snf-11: (Nematoda Life Stage, in situ reporter) PMID:15338614
- snf-3 (Sodium- and chloride-dependent betaine transporter): (Nematoda Life Stage, in situ reporter) PMID:15338614
- snf-5: (Nematoda Life Stage, in situ reporter) PMID:15338614
- sng-1 (Synaptogyrin homolog 1): (Nematoda Life Stage, in situ reporter) PMID:26291158
- snn-1: (Nematoda Life Stage, in situ reporter) PMID:26291158
- snr-5: (Nematoda Life Stage, in situ reporter) PMID:15338614
- snt-1: (Nematoda Life Stage, in situ reporter) PMID:26291158
- snt-4: (Nematoda Life Stage, in situ reporter) PMID:15338614
- snx-1: (Nematoda Life Stage, in situ reporter) PMID:15338614
- soap-1 (HEAT repeat-containing protein 5B): (Nematoda Life Stage, in situ reporter) PMID:15338614
- soc-2: (Nematoda Life Stage, in situ reporter) PMID:15338614
- sod-4 (Extracellular superoxide dismutase;Superoxide dismutase): (Nematoda Life Stage, in situ reporter) PMID:15338614
- sox-2: (Nematoda Life Stage, in situ reporter) PMID:15338614
- sox-3: (Nematoda Life Stage, in situ reporter) PMID:15338614
- spat-3: (Nematoda Life Stage, in situ reporter) PMID:15338614
- spc-1: (Nematoda Life Stage, immunohistochemistry) PMID:11994313
- spg-20: (Nematoda Life Stage, in situ reporter) PMID:15338614
- spin-1 (Major facilitator superfamily (MFS) profile domain-containing protein): (Nematoda Life Stage, in situ reporter) PMID:15338614
- spk-1: (Nematoda Life Stage, in situ reporter) PMID:15338614
- spot-1: (Nematoda Life Stage, in situ reporter) PMID:15338614
- spp-10: (Nematoda Life Stage, in situ reporter) PMID:15338614
- sqst-1: (Nematoda Life Stage, in situ reporter) PMID:15338614
- sqv-7 (UDP-sugar transporter sqv-7): (Nematoda Life Stage, in situ reporter) PMID:15338614
- sra-10: (Nematoda Life Stage, in situ reporter) PMID:15338614
- sra-11: (Nematoda Life Stage, in situ reporter) PMID:15338614
- sra-13: (Nematoda Life Stage, in situ reporter) PMID:15338614
- sra-14: (Nematoda Life Stage, in situ reporter) PMID:15338614
- sra-17: (Nematoda Life Stage, in situ reporter) PMID:15338614
- sra-20: (Nematoda Life Stage, in situ reporter) PMID:15338614
- sra-21 (Serpentine receptor class alpha-21): (Nematoda Life Stage, in situ reporter) PMID:15338614
- sra-22: (Nematoda Life Stage, in situ reporter) PMID:15338614
- sra-23: (Nematoda Life Stage, in situ reporter) PMID:15338614
- sra-25: (Nematoda Life Stage, in situ reporter) PMID:15338614
- sra-28: (Nematoda Life Stage, in situ reporter) PMID:15338614
- sra-35: (Nematoda Life Stage, in situ reporter) PMID:15338614
- sra-36: (Nematoda Life Stage, in situ reporter) PMID:15338614
- sra-38 (Serpentine Receptor, class A (alpha)): (Nematoda Life Stage, in situ reporter) PMID:15338614
- sra-39: (Nematoda Life Stage, in situ reporter) PMID:15338614
- sra-4: (Nematoda Life Stage, in situ reporter) PMID:15338614
- sra-6: (Nematoda Life Stage, in situ reporter) PMID:15338614
- sra-7: (Nematoda Life Stage, in situ reporter) PMID:15338614
- srab-10: (Nematoda Life Stage, in situ reporter) PMID:15338614
- srab-11 (G_PROTEIN_RECEP_F1_2 domain-containing protein): (Nematoda Life Stage, in situ reporter) PMID:15338614
- srab-12: (Nematoda Life Stage, in situ reporter) PMID:15338614
- srab-13: (Nematoda Life Stage, in situ reporter) PMID:15338614
- srab-14: (Nematoda Life Stage, in situ reporter) PMID:15338614
- srab-15: (Nematoda Life Stage, in situ reporter) PMID:15338614
- srab-16: (Nematoda Life Stage, in situ reporter) PMID:15338614
- srab-20: (Nematoda Life Stage, in situ reporter) PMID:15338614
- srab-21: (Nematoda Life Stage, in situ reporter) PMID:15338614
- srab-23: (Nematoda Life Stage, in situ reporter) PMID:15338614
- srab-24: (Nematoda Life Stage, in situ reporter) PMID:15338614
- srab-3: (Nematoda Life Stage, in situ reporter) PMID:15338614
- srab-4: (Nematoda Life Stage, in situ reporter) PMID:15338614
- srab-5: (Nematoda Life Stage, in situ reporter) PMID:15338614
- srab-6 (Serpentine Receptor, class AB (Class A-like)): (Nematoda Life Stage, in situ reporter) PMID:15338614
- srab-7: (Nematoda Life Stage, in situ reporter) PMID:15338614
- srab-8: (Nematoda Life Stage, in situ reporter) PMID:15338614
- srab-9: (Nematoda Life Stage, in situ reporter) PMID:15338614
- srap-1: (Nematoda Life Stage, in situ reporter) PMID:23733356
- srb-10: (Nematoda Life Stage, in situ reporter) PMID:15338614
- srb-13: (Nematoda Life Stage, in situ reporter) PMID:15338614
- srb-16: (Nematoda Life Stage, in situ reporter) PMID:15338614; (Nematoda Life Stage, in situ reporter) PMID:28662030
- srb-3: (Nematoda Life Stage, in situ reporter) PMID:15338614
- srb-5: (Nematoda Life Stage, in situ reporter) PMID:15338614
- srb-6 (Serpentine receptor class beta-6): (Nematoda Life Stage, in situ reporter) PMID:15338614
- srb-7: (Nematoda Life Stage, in situ reporter) PMID:15338614
- srbc-52: (Nematoda Life Stage, in situ reporter) PMID:15338614
- srbc-58: (Nematoda Life Stage, in situ reporter) PMID:15338614
- srd-15: (Nematoda Life Stage, in situ reporter) PMID:15338614
- srd-36: (Nematoda Life Stage, in situ reporter) PMID:15338614
- sre-11: (Nematoda Life Stage, in situ reporter) PMID:15338614
- sre-12: (Nematoda Life Stage, in situ reporter) PMID:15338614
- sre-16: (Nematoda Life Stage, in situ reporter) PMID:15338614
- sre-18: (Nematoda Life Stage, in situ reporter) PMID:15338614
- sre-21 (Serpentine receptor class epsilon-21): (Nematoda Life Stage, in situ reporter) PMID:15338614
- sre-22: (Nematoda Life Stage, in situ reporter) PMID:15338614
- sre-23: (Nematoda Life Stage, in situ reporter) PMID:15338614
- sre-24: (Nematoda Life Stage, in situ reporter) PMID:15338614
- sre-25: (Nematoda Life Stage, in situ reporter) PMID:15338614
- sre-26: (Nematoda Life Stage, in situ reporter) PMID:15338614
- sre-27: (Nematoda Life Stage, in situ reporter) PMID:15338614
- sre-29: (Nematoda Life Stage, in situ reporter) PMID:15338614
- sre-30: (Nematoda Life Stage, in situ reporter) PMID:15338614
- sre-31: (Nematoda Life Stage, in situ reporter) PMID:15338614
- sre-32: (Nematoda Life Stage, in situ reporter) PMID:15338614
- sre-4: (Nematoda Life Stage, in situ reporter) PMID:19875417; (Nematoda Life Stage, in situ reporter) PMID:15338614
- sre-42: (Nematoda Life Stage, in situ reporter) PMID:15338614
- sre-43: (Nematoda Life Stage, in situ reporter) PMID:15338614
- sre-44: (Nematoda Life Stage, in situ reporter) PMID:15338614
- sre-45: (Nematoda Life Stage, in situ reporter) PMID:15338614
- sre-52: (Nematoda Life Stage, in situ reporter) PMID:15338614
- sre-6: (Nematoda Life Stage, in situ reporter) PMID:15338614
- sre-7: (Nematoda Life Stage, in situ reporter) PMID:15338614
- srg-13: (Nematoda Life Stage, in situ reporter) PMID:15338614
- srg-33: (Nematoda Life Stage, in situ reporter) PMID:15338614
- srg-41: (Nematoda Life Stage, in situ reporter) PMID:19875417
- srg-5: (Nematoda Life Stage, in situ reporter) PMID:15338614
- srg-7: (Nematoda Life Stage, in situ reporter) PMID:15338614
- srg-8: (Nematoda Life Stage, in situ reporter) PMID:15338614
- srgp-1 (Rho-GAP domain-containing protein): (Nematoda Life Stage, in situ reporter) PMID:15338614
- srh-11: (Nematoda Life Stage, in situ reporter) PMID:15338614
- srh-128: (Nematoda Life Stage, in situ reporter) PMID:15338614
- srh-15 (Serpentine Receptor, class H): (Nematoda Life Stage, in situ reporter) PMID:15338614
- srh-18: (Nematoda Life Stage, in situ reporter) PMID:15338614
- srh-279: (Nematoda Life Stage, in situ reporter) PMID:15338614
- srh-28: (Nematoda Life Stage, in situ reporter) PMID:15338614
- srh-281: (Nematoda Life Stage, in situ reporter) PMID:15338614
- srh-79: (Nematoda Life Stage, in situ reporter) PMID:15338614
- sri-24: (Nematoda Life Stage, in situ reporter) PMID:15338614
- sri-28: (Nematoda Life Stage, in situ reporter) PMID:15338614
- sri-33: (Nematoda Life Stage, in situ reporter) PMID:15338614
- sri-34: (Nematoda Life Stage, in situ reporter) PMID:15338614
- srj-24: (Nematoda Life Stage, in situ reporter) PMID:15338614
- srr-6: (Nematoda Life Stage, in situ reporter) PMID:15338614
- srsx-17 (G-protein coupled receptors family 1 profile domain-containing protein): (Nematoda Life Stage, in situ reporter) PMID:19875417
- srsx-29: (Nematoda Life Stage, in situ reporter) PMID:15338614
- srsx-30: (Nematoda Life Stage, in situ reporter) PMID:15338614
- srsx-9: (Nematoda Life Stage, in situ reporter) PMID:15338614
- srt-13: (Nematoda Life Stage, in situ reporter) PMID:15338614
- srt-20: (Nematoda Life Stage, in situ reporter) PMID:15338614
- srt-26: (Nematoda Life Stage, in situ reporter) PMID:15338614
- srt-27: (Nematoda Life Stage, in situ reporter) PMID:15338614
- srt-28: (Nematoda Life Stage, in situ reporter) PMID:15338614
- srt-29: (Nematoda Life Stage, in situ reporter) PMID:15338614
- srt-36: (Nematoda Life Stage, in situ reporter) PMID:15338614
- srt-65: (Nematoda Life Stage, in situ reporter) PMID:15338614
- srt-68: (Nematoda Life Stage, in situ reporter) PMID:15338614
- srt-7: (Nematoda Life Stage, in situ reporter) PMID:15338614
- srt-70: (Nematoda Life Stage, in situ reporter) PMID:15338614
- srt-8: (Nematoda Life Stage, in situ reporter) PMID:15338614
- sru-17: (Nematoda Life Stage, in situ reporter) PMID:15338614
- sru-19: (Nematoda Life Stage, in situ reporter) PMID:15338614
- sru-31: (Nematoda Life Stage, in situ reporter) PMID:15338614
- sru-38: (Nematoda Life Stage, in situ reporter) PMID:15338614
- srv-1: (Nematoda Life Stage, in situ reporter) PMID:15338614
- srv-4: (Nematoda Life Stage, in situ reporter) PMID:15338614
- srw-103: (Nematoda Life Stage, in situ reporter) PMID:15338614
- srw-108: (Nematoda Life Stage, in situ reporter) PMID:15338614
- srw-112: (Nematoda Life Stage, in situ reporter) PMID:15338614
- srw-138: (Nematoda Life Stage, in situ reporter) PMID:15338614
- srx-102: (Nematoda Life Stage, in situ reporter) PMID:15338614
- srx-105: (Nematoda Life Stage, in situ reporter) PMID:15338614
- srx-108: (Nematoda Life Stage, in situ reporter) PMID:15338614
- srx-110: (Nematoda Life Stage, in situ reporter) PMID:15338614
- srx-113: (Nematoda Life Stage, in situ reporter) PMID:15338614
- srx-114: (Nematoda Life Stage, in situ reporter) PMID:15338614
- srx-12: (Nematoda Life Stage, in situ reporter) PMID:15338614
- srx-47: (Nematoda Life Stage, in situ reporter) PMID:15338614
- srx-9 (7TM GPCR serpentine receptor class x (Srx) domain-containing protein): (Nematoda Life Stage, in situ reporter) PMID:15338614
- srxa-1 (G_PROTEIN_RECEP_F1_2 domain-containing protein): (Nematoda Life Stage, in situ reporter) PMID:15338614
- srxa-14 (G-protein coupled receptors family 1 profile domain-containing protein): (Nematoda Life Stage, in situ reporter) PMID:15338614
- srxa-15: (Nematoda Life Stage, in situ reporter) PMID:15338614
- srxa-3: (Nematoda Life Stage, in situ reporter) PMID:15338614
- srxa-5: (Nematoda Life Stage, in situ reporter) PMID:19875417
- srxa-6: (Nematoda Life Stage, in situ reporter) PMID:15338614
- srxa-7: (Nematoda Life Stage, in situ reporter) PMID:15338614
- srxa-8: (Nematoda Life Stage, in situ reporter) PMID:15338614
- srz-1: (Nematoda Life Stage, in situ reporter) PMID:15338614
- srz-103: (Nematoda Life Stage, in situ reporter) PMID:15338614
- srz-13: (Nematoda Life Stage, in situ reporter) PMID:15338614
- srz-16: (Nematoda Life Stage, in situ reporter) PMID:15338614
- srz-27: (Nematoda Life Stage, in situ reporter) PMID:15338614
- srz-28: (Nematoda Life Stage, in situ reporter) PMID:15338614
- srz-42 (Serpentine Receptor, class Z): (Nematoda Life Stage, in situ reporter) PMID:15338614
- srz-45: (Nematoda Life Stage, in situ reporter) PMID:15338614
- srz-67: (Nematoda Life Stage, in situ reporter) PMID:15338614
- srz-99: (Nematoda Life Stage, in situ reporter) PMID:15338614
- ssup-72: (all stages Ce, in situ reporter) PMID:26588990
- sta-1 (Signal transducer and activator of transcription 1): (Nematoda Life Stage, immunohistochemistry) PMID:16873887; (Nematoda Life Stage, in situ reporter) PMID:15338614
- stau-1 (DRBM domain-containing protein): (Nematoda Life Stage, in situ reporter) PMID:15338614
- stdh-1: (Nematoda Life Stage, in situ reporter) PMID:15338614
- sti-1 (Stress-induced-phosphoprotein 1): (Nematoda Life Stage, in situ reporter) PMID:15338614
- stn-1: (Nematoda Life Stage, in situ reporter) PMID:15338614
- sto-1: (Nematoda Life Stage, in situ reporter) PMID:15338614
- str-108: (Nematoda Life Stage, in situ reporter) PMID:15338614
- str-111: (Nematoda Life Stage, in situ reporter) PMID:15338614
- str-163 (Serpentine receptor class r-10): (Nematoda Life Stage, in situ reporter) PMID:15338614
- str-199 (Serpentine receptor class r-10): (Nematoda Life Stage, in situ reporter) PMID:19875417
- str-90: (Nematoda Life Stage, in situ reporter) PMID:15338614
- strd-1: (Nematoda Life Stage, in situ reporter) PMID:20023164
- strt-10 (START domain-containing protein 10): (Nematoda Life Stage, in situ reporter) PMID:15338614
- sul-3: (Nematoda Life Stage, in situ reporter) PMID:15338614
- sur-6: (Nematoda Life Stage, in situ reporter) PMID:15338614
- svh-5: (Nematoda Life Stage, in situ reporter) PMID:15338614
- swan-2 (WD_REPEATS_REGION domain-containing protein): (Nematoda Life Stage, in situ reporter) PMID:15338614
- swsn-4 (SWI/SNF chromatin remodeling complex core catalytic subunit swsn-4): (Nematoda Life Stage, in situ reporter) PMID:15338614
- swsn-7: (Nematoda Life Stage, in situ reporter) PMID:15338614
- syd-2: (Nematoda Life Stage, in situ reporter) PMID:26291158
- syf-1: (Nematoda Life Stage, in situ reporter) PMID:15338614
- syf-3: (Nematoda Life Stage, in situ reporter) PMID:15338614
- sym-4: (Nematoda Life Stage, in situ reporter) PMID:15338614
- syx-5: (Nematoda Life Stage, in situ reporter) PMID:15338614
- syx-6: (Nematoda Life Stage, in situ reporter) PMID:15338614
- T03F6.3: (Nematoda Life Stage, in situ reporter) PMID:15338614
- T04B8.5: (Nematoda Life Stage, in situ reporter) PMID:15338614
- T04C9.1: (Nematoda Life Stage, in situ reporter) PMID:15338614
- T05H10.1: (Nematoda Life Stage, in situ reporter) PMID:15338614
- T09B4.8: (Nematoda Life Stage, in situ reporter) PMID:15338614
- T09F3.2: (Nematoda Life Stage, in situ reporter) PMID:15338614
- T10B11.6: (Nematoda Life Stage, in situ reporter) PMID:15338614
- T10B5.2 (pseudo): (Nematoda Life Stage, in situ reporter) PMID:15338614
- T10F2.2: (Nematoda Life Stage, in situ reporter) PMID:15338614
- T22D1.3: (Nematoda Life Stage, in situ reporter) PMID:15338614
- T23G5.2: (Nematoda Life Stage, in situ reporter) PMID:15338614
- T24H10.1: (Nematoda Life Stage, in situ reporter) PMID:15338614
- T26C12.1: (Nematoda Life Stage, in situ reporter) PMID:15338614
- T27A8.2: (Nematoda Life Stage, in situ reporter) PMID:15338614
- T27F6.6: (Nematoda Life Stage, in situ reporter) PMID:15338614
- T28C6.7 (Kinesin motor domain-containing protein): (Nematoda Life Stage, in situ reporter) PMID:15338614
- T28D6.4: (Nematoda Life Stage, in situ reporter) PMID:15338614
- T28D9.1: (Nematoda Life Stage, in situ reporter) PMID:15338614
- taf-5: (Nematoda Life Stage, in situ reporter) PMID:15338614
- tag-196: (Nematoda Life Stage, in situ reporter) PMID:15338614
- tag-52: (Nematoda Life Stage, in situ reporter) PMID:15338614
- tap-1: (Nematoda Life Stage, in situ reporter) PMID:15338614
- tax-2: (Nematoda Life Stage, in situ reporter) PMID:15338614
- tax-4: (Nematoda Life Stage, in situ reporter) PMID:15338614
- tax-6: (Nematoda Life Stage, in situ reporter) PMID:15338614
- tbb-1: (Nematoda Life Stage, in situ reporter) PMID:26291158
- tbc-10: (Nematoda Life Stage, in situ reporter) PMID:15338614
- tbc-11: (Nematoda Life Stage, in situ reporter) PMID:15338614
- tbc-16: (Nematoda Life Stage, in situ reporter) PMID:15338614
- tbc-18: (Nematoda Life Stage, in situ reporter) PMID:15338614
- tbc-8: (Nematoda Life Stage, in situ reporter) PMID:15338614
- tbcd-1: (Nematoda Life Stage, in situ reporter) PMID:15338614
- tbh-1: (Nematoda Life Stage, in situ reporter) PMID:15338614
- tceb-3: (Nematoda Life Stage, in situ reporter) PMID:15338614
- ten-1 (EGF-like domain-containing protein;Teneurin-1;Tox-GHH domain-containing protein): (Nematoda Life Stage, in situ reporter) PMID:15338614
- tent-5: (Nematoda Life Stage, in situ reporter) PMID:15338614
- tep-1: (Nematoda Life Stage, in situ reporter) PMID:15338614
- tes-1: (Nematoda Life Stage, in situ reporter) PMID:15338614
- tgt-2: (Nematoda Life Stage, in situ reporter) PMID:15338614
- tiam-1: (Nematoda Life Stage, in situ reporter) PMID:15338614
- tiar-1: (Nematoda Life Stage, in situ reporter) PMID:15338614
- tin-44: (Nematoda Life Stage, in situ reporter) PMID:15338614
- tkr-3: (Nematoda Life Stage, in situ reporter) PMID:15338614
- tli-1: (Nematoda Life Stage, in situ reporter) PMID:15338614
- tmed-10: (Nematoda Life Stage, in situ reporter) PMID:15338614
- tmed-4: (Nematoda Life Stage, in situ reporter) PMID:15338614
- tmem-120: (Nematoda Life Stage, in situ reporter) PMID:15338614
- tmem-184: (Nematoda Life Stage, in situ reporter) PMID:16717278
- tmem-189: (Nematoda Life Stage, in situ reporter) PMID:15338614
- tmem-39: (Nematoda Life Stage, in situ reporter) PMID:33531362
- tmie-1: (Nematoda Life Stage, in situ reporter) PMID:15338614
- toc-1: (Nematoda Life Stage, in situ reporter) PMID:15338614
- toe-4: (Nematoda Life Stage, in situ reporter) PMID:15338614
- tomm-40: (Nematoda Life Stage, in situ reporter) PMID:15338614
- tpa-1: (Nematoda Life Stage, in situ reporter) PMID:15338614
- tps-1: (Nematoda Life Stage, in situ reporter) PMID:15338614
- tra-1: (Nematoda Life Stage, in situ reporter) PMID:15338614; (L4 larva Ce, expression assay) PMID:32707065; 2 more
- tre-2: (Nematoda Life Stage, in situ reporter) PMID:15338614
- tre-3: (Nematoda Life Stage, in situ reporter) PMID:15338614
- tre-4 (Trehalase): (Nematoda Life Stage, in situ reporter) PMID:15338614
- trmt-10C.2: (Nematoda Life Stage, in situ reporter) PMID:15338614
- trp-2 (Transient receptor ion channel domain-containing protein): (Nematoda Life Stage, in situ reporter) PMID:19875417; (Nematoda Life Stage, in situ reporter) PMID:15338614
- trx-4: (Nematoda Life Stage, in situ reporter) PMID:15338614
- trxr-1: (Nematoda Life Stage, in situ reporter) PMID:21199936
- trxr-2: (Nematoda Life Stage, in situ reporter) PMID:15338614
- tsg-101 (Tumor susceptibility gene 101 protein): (Nematoda Life Stage, in situ reporter) PMID:15338614
- tsn-1: (Nematoda Life Stage, in situ reporter) PMID:15338614
- ttc-1: (Nematoda Life Stage, in situ reporter) PMID:15338614
- ttc-4: (Nematoda Life Stage, in situ reporter) PMID:15338614
- tth-1: (Nematoda Life Stage, in situ reporter) PMID:15338614
- ttm-5: (Nematoda Life Stage, in situ reporter) PMID:15338614
- ttr-8: (Nematoda Life Stage, in situ reporter) PMID:15338614
- ttyh-1: (Nematoda Life Stage, in situ reporter) PMID:15338614
- twf-2: (Nematoda Life Stage, in situ reporter) PMID:15338614
- twk-40: (Nematoda Life Stage, in situ reporter) PMID:38957449
- twk-46: (Nematoda Life Stage, in situ reporter) PMID:15338614
- twk-6: (Nematoda Life Stage, in situ reporter) PMID:15338614
- txdc-9: (Nematoda Life Stage, in situ reporter) PMID:15009089
- tyra-3: (Nematoda Life Stage, in situ reporter) PMID:15338614
- uaf-2: (Nematoda Life Stage, in situ reporter) PMID:15338614
- ubc-1: (Nematoda Life Stage, in situ reporter) PMID:15338614
- ubc-14: (Nematoda Life Stage, in situ reporter) PMID:15338614
- ubc-20: (Nematoda Life Stage, in situ reporter) PMID:15338614
- ubc-3: (Nematoda Life Stage, in situ reporter) PMID:15338614
- ubxn-6: (Nematoda Life Stage, in situ reporter) PMID:15338614
- ucr-2.2: (Nematoda Life Stage, in situ reporter) PMID:15338614
- ufd-3: (Nematoda Life Stage, in situ reporter) PMID:15338614
- uggt-1 (UDP-Glucose Glycoprotein glucosylTransferase): (Nematoda Life Stage, in situ reporter) PMID:22073243; (Nematoda Life Stage, in situ reporter) PMID:15338614; 1 more
- ugt-56: (Nematoda Life Stage, in situ reporter) PMID:19875417
- ugt-58: (Nematoda Life Stage, in situ reporter) PMID:15338614
- ugt-8: (Nematoda Life Stage, in situ reporter) PMID:15338614
- uig-1: (Nematoda Life Stage, in situ reporter) PMID:15338614
- unc-10: (Nematoda Life Stage, in situ reporter) PMID:26291158
- unc-101: (Nematoda Life Stage, in situ reporter) PMID:15338614
- unc-104: (Nematoda Life Stage, in situ reporter) PMID:26291158; (Nematoda Life Stage, in situ reporter) PMID:15338614
- unc-108: (Nematoda Life Stage, in situ reporter) PMID:26291158; (Nematoda Life Stage, immunohistochemistry) PMID:19797080
- unc-11 (Phosphatidylinositol-binding clathrin assembly protein unc-11): (Nematoda Life Stage, in situ reporter) PMID:26291158
- unc-116: (Nematoda Life Stage, in situ reporter) PMID:15338614
- unc-122: (Nematoda Life Stage, in situ reporter) PMID:15338614
- unc-129: (Nematoda Life Stage, in situ reporter) PMID:15338614
- unc-13: (Nematoda Life Stage, in situ reporter) PMID:15338614
- unc-16: (Nematoda Life Stage, immunohistochemistry) PMID:23633144
- unc-18: (Nematoda Life Stage, in situ reporter) PMID:26291158
- unc-2: (Nematoda Life Stage, expression assay) PMID:29360035; (Nematoda Life Stage, in situ reporter) PMID:15338614
- unc-26: (Nematoda Life Stage, in situ reporter) PMID:15338614
- unc-31: (Nematoda Life Stage, in situ reporter) PMID:26291158
- unc-34: (Nematoda Life Stage, immunohistochemistry) PMID:20452341
- unc-36 (Voltage-dependent calcium channel unc-36): (Nematoda Life Stage, in situ reporter) PMID:15338614
- unc-37: (Nematoda Life Stage, in situ reporter) PMID:15338614
- unc-38: (Nematoda Life Stage, in situ reporter) PMID:19875417
- unc-39: (Nematoda Life Stage, in situ reporter) PMID:15338614
- unc-41: (Nematoda Life Stage, immunohistochemistry) PMID:22808098; (Nematoda Life Stage, in situ reporter) PMID:22808098; 2 more
- unc-43: (Nematoda Life Stage, in situ reporter) PMID:15338614
- unc-44: (fully-elongated embryo Ce, expression assay) PMID:28087624; (1.5-fold embryo Ce, expression assay) PMID:28087624; 5 more
- unc-54: (Nematoda Life Stage, in situ reporter) PMID:15338614
- unc-57: (Nematoda Life Stage, in situ reporter) PMID:15338614; (Nematoda Life Stage, in situ reporter) PMID:26291158
- unc-63: (Nematoda Life Stage, in situ reporter) PMID:15338614
- unc-64 (Syntaxin-1A homolog): (Nematoda Life Stage, in situ reporter) PMID:26291158
- unc-7: (Nematoda Life Stage, immunohistochemistry) PMID:19432959
- unc-70: (Nematoda Life Stage, in situ reporter) PMID:15338614
- unc-73: (Nematoda Life Stage, in situ reporter) PMID:15338614
- unc-77 (Sodium leak channel NALCN): (Nematoda Life Stage, in situ reporter) PMID:15338614
- unc-79: (Nematoda Life Stage, in situ reporter) PMID:19074276
- unc-80: (Nematoda Life Stage, in situ reporter) PMID:19074276
- usp-39: (Nematoda Life Stage, in situ reporter) PMID:15338614
- usp-46: (Nematoda Life Stage, in situ reporter) PMID:21273419
- vab-3: (Nematoda Life Stage, in situ reporter) PMID:15338614
- vamp-8: (Nematoda Life Stage, in situ reporter) PMID:15338614
- vav-1: (Nematoda Life Stage, in situ reporter) PMID:15338614
- vdac-1: (Nematoda Life Stage, in situ reporter) PMID:15338614
- vha-15: (Nematoda Life Stage, in situ reporter) PMID:15338614
- vha-16: (Nematoda Life Stage, in situ reporter) PMID:15338614
- vig-1 (Hyaluronan/mRNA-binding protein domain-containing protein): (Nematoda Life Stage, in situ reporter) PMID:15338614
- viln-1: (Nematoda Life Stage, in situ reporter) PMID:15338614
- vpr-1: (Nematoda Life Stage, in situ reporter) PMID:22264801
- vps-32.1: (Nematoda Life Stage, in situ reporter) PMID:15338614
- vps-32.2 (pseudo): (Nematoda Life Stage, in situ reporter) PMID:15338614
- vps-36: (Nematoda Life Stage, in situ reporter) PMID:15338614
- vps-37: (Nematoda Life Stage, in situ reporter) PMID:15338614
- vps-45: (Nematoda Life Stage, in situ reporter) PMID:15338614
- vps-50: (Nematoda Life Stage, in situ reporter) PMID:26948874; (Nematoda Life Stage, immunohistochemistry) PMID:26948874
- vps-52: (Nematoda Life Stage, in situ reporter) PMID:15338614
- vps-54: (Nematoda Life Stage, in situ reporter) PMID:15338614
- vps-8: (Nematoda Life Stage, in situ reporter) PMID:15338614
- vrk-1: (Nematoda Life Stage, in situ reporter) PMID:15338614
- W01A11.1 (Epoxide hydrolase;Microsomal epoxide hydrolase): (Nematoda Life Stage, in situ reporter) PMID:15338614
- W02B3.4: (Nematoda Life Stage, in situ reporter) PMID:15338614
- W04B5.5: (Nematoda Life Stage, in situ reporter) PMID:15338614
- W08F4.3: (Nematoda Life Stage, in situ reporter) PMID:15338614
- W09C5.1: (Nematoda Life Stage, in situ reporter) PMID:15338614
- wdr-23: (Nematoda Life Stage, in situ reporter) PMID:15338614
- wdr-5.2: (Nematoda Life Stage, in situ reporter) PMID:15338614
- wht-2: (Nematoda Life Stage, in situ reporter) PMID:15338614
- wwp-1: (Nematoda Life Stage, in situ reporter) PMID:15338614
- xbx-6: (Nematoda Life Stage, in situ reporter) PMID:15338614
- xnd-1: (Nematoda Life Stage, in situ reporter) PMID:17244357
- xnp-1: (Nematoda Life Stage, in situ reporter) PMID:15338614
- xpc-1: (Nematoda Life Stage, in situ reporter) PMID:15338614
- xpo-3: (Nematoda Life Stage, in situ reporter) PMID:15338614
- Y102A11A.2: (Nematoda Life Stage, in situ reporter) PMID:15338614
- Y105E8A.1: (Nematoda Life Stage, in situ reporter) PMID:15338614
- Y108G3AL.2: (Nematoda Life Stage, in situ reporter) PMID:15338614
- Y19D10A.10: (Nematoda Life Stage, in situ reporter) PMID:15338614
- Y32H12A.1: (Nematoda Life Stage, in situ reporter) PMID:15338614
- Y32H12A.8: (Nematoda Life Stage, in situ reporter) PMID:15338614
- Y37E11B.5: (Nematoda Life Stage, in situ reporter) PMID:15338614
- Y38E10A.2: (Nematoda Life Stage, in situ reporter) PMID:15338614
- Y40B1B.7 (Coiled-coil domain-containing protein 86): (Nematoda Life Stage, in situ reporter) PMID:15338614
- Y41D4A.4: (Nematoda Life Stage, in situ reporter) PMID:15338614
- Y43F4A.1: (Nematoda Life Stage, in situ reporter) PMID:15338614
- Y45G12C.10: (Nematoda Life Stage, in situ reporter) PMID:15338614
- Y47G6A.7: (Nematoda Life Stage, in situ reporter) PMID:15338614
- Y48C3A.1: (Nematoda Life Stage, in situ reporter) PMID:15338614
- Y48G10A.1: (Nematoda Life Stage, in situ reporter) PMID:15338614
- Y53C12B.1: (Nematoda Life Stage, in situ reporter) PMID:15338614
- Y54F10AL.1: (Nematoda Life Stage, in situ reporter) PMID:15338614
- Y54G11A.7: (Nematoda Life Stage, in situ reporter) PMID:15338614
- Y55D9A.2: (Nematoda Life Stage, in situ reporter) PMID:15338614
- Y57G11C.20: (Nematoda Life Stage, in situ reporter) PMID:15338614
- Y61A9LA.10: (Nematoda Life Stage, in situ reporter) PMID:15338614
- Y69A2AR.18: (Nematoda Life Stage, in situ reporter) PMID:15338614
- Y71F9AL.9: (Nematoda Life Stage, in situ reporter) PMID:15338614
- Y73C8B.1: (Nematoda Life Stage, in situ reporter) PMID:15338614
- Y73E7A.3: (Nematoda Life Stage, in situ reporter) PMID:15338614
- Y73F8A.5: (Nematoda Life Stage, in situ reporter) PMID:15338614
- Y75B8A.7: (Nematoda Life Stage, in situ reporter) PMID:15338614
- Y82E9BR.14: (Nematoda Life Stage, in situ reporter) PMID:15338614
- yju-2: (Nematoda Life Stage, in situ reporter) PMID:15338614
- yop-1: (Nematoda Life Stage, in situ reporter) PMID:15338614
- zag-1: (Nematoda Life Stage, in situ reporter) PMID:15338614
- ZC13.1: (Nematoda Life Stage, in situ reporter) PMID:15338614
- ZC506.1: (Nematoda Life Stage, in situ reporter) PMID:15338614; (Nematoda Life Stage, in situ reporter) PMID:35192599
- zig-4: (Nematoda Life Stage, in situ reporter) PMID:15338614
- zig-5: (Nematoda Life Stage, in situ reporter) PMID:15338614
- zig-8: (Nematoda Life Stage, in situ reporter) PMID:15338614
- zipt-16: (Nematoda Life Stage, in situ reporter) PMID:15338614
- zipt-7.1: (Nematoda Life Stage, in situ reporter) PMID:15338614
- ZK1067.4: (Nematoda Life Stage, in situ reporter) PMID:15338614
- ZK287.1: (Nematoda Life Stage, in situ reporter) PMID:15338614
- ZK632.4: (Nematoda Life Stage, in situ reporter) PMID:15338614
- ZK652.8: (Nematoda Life Stage, in situ reporter) PMID:15338614
- ZK792.1: (Nematoda Life Stage, in situ reporter) PMID:15338614
- ZK792.4: (Nematoda Life Stage, in situ reporter) PMID:15338614
- ZK795.3: (Nematoda Life Stage, in situ reporter) PMID:15338614
- ZK829.7: (Nematoda Life Stage, in situ reporter) PMID:15338614
- ZK973.11: (Nematoda Life Stage, in situ reporter) PMID:15338614
- znf-207: (Nematoda Life Stage, in situ reporter) PMID:28553202
- zyx-1: (Nematoda Life Stage, in situ reporter) PMID:15338614
